Dmel\CG8319 (uncharacterized protein)
Drosophila melanogaster, TFLink, small- and large-scale evidence

Targets (35):
Coq3 CG14502 CG18549 CG9416 Pdrg1 CG1888 Sptr CG13390 Pal1 Trmt6 Gyg MFS10 Reph CG32377-RA chif CG17294 Ank2 Kyat Pld3 AnxB10 Ank2-RH l(2)not2 AOX4 Alg3 Adk3
sp3 RpS3A Pss Ent2 Glycogenin-RB Chro CG13390-RA bgcn beta-PheRS Ssl1
